ARV-825
Homo sapiens, Probes & Drugs

Targets (4):
- BRD2 (bromodomain containing 2): cellular pActivity 8.22
- BRD3 (bromodomain containing 3): cellular pActivity 9.1
- BRD4 (bromodomain containing 4): biochemical pActivity 7.55; cellular pActivity 9.11
- CRBN (cereblon): biochemical pActivity 7.55; cellular pActivity 5.52
